Gene list: GOMF_PROTEIN_RNA_ADAPTOR_ACTIVITY
Species: Homo sapiens
Database: MSigDB 2026.2.Hs, GO molecular function
Description: protein-RNA adaptor activity
Exact source: GO:0140517

Members (40):
- YBX1 (Y-box binding protein 1)
- SMARCA5 (SNF2 related chromatin remodeling ATPase 5)
- PRRC2B (proline rich coiled-coil 2B)
- MTERF4 (mitochondrial transcription termination factor 4)
- ELAVL1 (ELAV like RNA binding protein 1)
- C1QBP (complement C1q binding protein)
- CSDE1 (cold shock domain containing E1)
- ZC3HAV1 (zinc finger CCCH-type containing, antiviral 1)
- FMR1 (fragile X messenger ribonucleoprotein 1)
- HNRNPA2B1 (heterogeneous nuclear ribonucleoprotein A2/B1)
- RC3H1 (ring finger and CCCH-type domains 1)
- ELAVL2 (ELAV like RNA binding protein 2)
- IGF2BP2 (insulin like growth factor 2 mRNA binding protein 2)
- RC3H2 (ring finger and CCCH-type domains 2)
- YTHDF3 (YTH N6-methyladenosine RNA binding protein F3)
- ELAVL4 (ELAV like RNA binding protein 4)
- IGF2BP3 (insulin like growth factor 2 mRNA binding protein 3)
- SH3BGRL (SH3 domain binding glutamate rich protein like)
- TIA1 (TIA1 cytotoxic granule associated RNA binding protein)
- FYTTD1 (forty-two-three domain containing 1)
- TIAL1 (TIA1 cytotoxic granule associated RNA binding protein like 1)
- YTHDC1 (YTH N6-methyladenosine RNA binding protein C1)
- RBM33 (RNA binding motif protein 33)
- YTHDF2 (YTH N6-methyladenosine RNA binding protein F2)
- IGF2BP1 (insulin like growth factor 2 mRNA binding protein 1)
- YTHDC2 (YTH N6-methyladenosine RNA binding protein C2)
- ZFP36L2 (ZFP36 like 2 zinc finger CCCH-type)
- SRSF3 (serine and arginine rich splicing factor 3)
- LIN28A (lin-28 RNA binding posttranscriptional regulator A)
- DGCR8 (DGCR8 microprocessor complex subunit)
- ZNF598 (zinc finger protein 598, E3 ubiquitin ligase)
- ZFP36 (ZFP36 zinc finger CCCH-type)
- ALYREF (Aly/REF export factor)
- HNRNPC (heterogeneous nuclear ribonucleoprotein C)
- ELAVL3 (ELAV like RNA binding protein 3)
- PRRC2A (proline rich coiled-coil 2A)
- QKI (QKI, KH domain containing RNA binding)
- THUMPD1 (THUMP domain 1 NAT10 acetyltransferase adaptor)
- YTHDF1 (YTH N6-methyladenosine RNA binding protein F1)
- ZFP36L1 (ZFP36 like 1 zinc finger CCCH-type)
